# PMC5589904-41598 2017 11366 MOESM2 ESM.xls-A02 shMITF UP AND DOWN-Symbol

Organism: Homo sapiens
Source: Enrichr library Rummagene signatures
Set type: gene sets mined from supplementary tables of open-access papers
Resource: https://rummagene.com/

Labelled up (855):
NIT2, LAMP2, ST7, TPCN2, GOLIM4, CXCL2, HNRNPCL1, NR2F2, SPATS2L, MTURN, M6PR, FOXRED2, AIF1L, TNFSF12-TNFSF13, SMARCA1, ABCC2, ANXA2P2, UAP1, ACOT7, TATDN1, CDK6, MRPL34, CA14, AIFM1, EEF2KMT,
CTSV, SLC6A12, PRNP, RGS1, AHR, JUN, HRK, CLN5, TMEM138, SLC25A24, CPQ, MFSD12, SRPRA, HNRNPCL2, FRMD4A, CAV2, AIM2, SLC38A8, DHCR7, WDR91, PLOD2, CAVIN1, CRIP2, SUMF2, STOM,
SEL1L3, STC1, KHDRBS3, PLOD1, KIF13B, FRMD6, DNM1L, TMEM45A, QDPR, CKB, MAP3K5, FLRT1, DDAH1, DNTTIP1, HYOU1, SHC4, LAMC1, TRAPPC2L, CAPN3, POM121, SLC37A3, PRKCA, PPP1R3C, CSRP2, TSHZ3,
NR2F1, HSPA2, GPSM3, TRAF3IP2, TGFBR2, IGSF3, MBNL2, TNFRSF21, NIPAL3, NOP16, GLG1, GBA1, CCN1, PRR5, GDF15, B4GALT6, CDC50A, HSPE1, FLNB, CYB561A3, IGF2BP3, ARHGEF2, SCHIP1, NAV3, LSM10,
CLIP1, NAGPA, DKK1, DDA1, RGS2, CMTM7, IMPDH1, MAP3K7CL, LURAP1L, BPGM, LYST, PLSCR1, TDRD7, RNF128, SPAG4, MSRB3, VCAN, LPP, TBC1D7, CLASP1, ABCD1, AGK, PLP2, RIPK4, PPFIBP1,
CCDC9B, PSG1, TGFA, POFUT2, FCRLB, SRPK2, SPOCK1, PDSS1, APAF1, DAP, ASNS, PDE9A, NUCB2, HTR2B, RAB38, ERO1A, TFPI, TXNIP, CHIC2, DCT, TUBB6, CD151, WFS1, ACOX2, ERRFI1,
TSC22D1, SERPINH1, OSTM1, RASA1, TGFBI, ABCB9, STARD13, MBOAT1, TMEM38B, WDR54, CARD10, FAM114A1, G3BP1, HSPA13, SLC2A14, CXCL3, GNPDA1, CA8, TULP4, ATXN1, MACF1, ANGPTL4, POM121B, ITM2B, IGFBP7,
ST8SIA5, AXL, LYSET, AZGP1, FAM174B, MIMS2, WWTR1, RUNX1, CRIM1, NME1-NME2, SCARB1, OXSR1, DYNLT3, SNX29P2, ID1, DIPK2A, UBR4, SPR, EBP, SLC20A1, PLSCR4, SUB1, ZFYVE16, ATP9A, UAP1L1,
ADAM19, NQO1, RCAN1, RENBP, TNFRSF14, LYAR, BRSK1, POR, RPS29, SETDB2, RCN3, ERI1, PSMB10, ITGB1BP1, GNPTAB, TNFAIP6, SH3PXD2A, CEACAM5, AHNAK, CERK, TYRP1, KRCC1, MYH9, XPO5, TYRO3,
SLC1A3, NDRG1, SLC43A3, CABLES1, CNN2, MCOLN2, SKP2, SNX29, CA5B, OTOGL, CEACAM6, RDH10, DDIAS, TANK, E2F7, ANKS1B, RAB33A, CTSL, SGCD, SNX16, ADM, PHB1, ID3, GBE1, TCEAL5,
KYNU, MOCOS, RND3, PLPP3, MATN2, SDC4, RFLNB, CHCHD10, SLAMF9, ELOA, NME2, GLRX, CTSD, SLC25A22, ZNF106, RHPN2P1, AP5M1, TSPAN31, S100A10, VEPH1, COL11A1, RPS15, MVP, PTPRZ1, ADGRG6,
MRPS6, PLK2, SGIP1, CA9, OSBPL10, PRUNE2, PRSS12, ARMCX3, AK5, PGM3, TPM1, SEMA3B, GSTO1, NLGN1, CAPG, KRTAP19-3, ATF4, MRTO4, KIAA2013, FANCE, PLAT, KDM3A, GATAD2A, CYP27A1, CEACAM7,
COL5A2, SYNE2, UBL3, SLC2A1, ANXA1, CTSH, TMEM97, ZCCHC14, MRPL20, NIPAL1, VEGFA, EAPP, MLANA, LSS, TOMM22, PHLDB2, MOXD1, ART3, HILPDA, SDF2L1, PSG9, CLDND1, SLC26A4, SLC31A1, PLXNB2,
PLAAT1, SPTSSA, IFNGR2, LARP6, TCEAL3, KIAA0930, LAMB1, ZNF689, LY96, ZP1, SLC45A2, SATB2, FAM216A, CEP70, CTHRC1, CADM1, FBXO32, MAFF, PIR, MB21D2, STX2, PITPNC1, SORBS2, SLITRK6, ENTHD1,
STC2, E2F3, SLC16A10, ARHGAP24, ARHGEF10, BTG1, NAV2, AMDHD2, NOPCHAP1, CTNS, GRAMD4, ZFYVE21, TMED4, CES1, ATP2B4, AKAP7, DCN, NREP, SLC7A2, CD14, CEACAM1, CLEC2D, RHPN2, IL1RAP, CRADD,
DBNL, IRF4, IGFBP5, ANGPTL2, HAGHL, CITED2, TANGO2, S100A6, SAMM50, CES1P1, KCNG1, EFEMP1, ANXA2, ALCAM, GPN2, TMEM140, RGS12, TAGLN, SERPINB8, GPRC5A, ACSL4, RHOJ, SLC3A2, THBS1, RPS6KA5,
KITLG, TMEM158, SPRING1, MAP1B, HEG1, ZNF703, BEST1, PLXNB3, SAMD5, FHDC1, EVI5, SPRY2, MSC, DBNDD1, ANG, SOCS2, MED10, FXYD5, LYPD1, NFIB, PMAIP1, PSEN2, CCN5, ENO2, IER3,
TNIK, DCTD, CYP4B1, FOXN3, HAGH, LHPP, IGF2BP2, LTBP3, GPM6B, CARS1, PAWR, PPP1R18, RPS7, OCA2, TMEM107, ELOVL6, TM4SF19, SCG5, ESYT2, VKORC1, HPDL, IDH3A, MRPL44, ST3GAL5, SRPX2,
CAVIN3, SERTAD1, BANP, SNRNP25, PPARGC1A, CSRNP1, APOLD1, MYADM, PSG7, APLP2, EBPL, MICOS10-NBL1, SLC27A3, RBM14, MBP, RPL36, IRF2BPL, INSIG2, CDCA7, GMFB, GOT2, BDNF, RAC2, ITGAV, CAV1,
ST3GAL6, SLITRK2, SLC25A43, SYTL2, MAN2B2, DIPK1B, AURKB, COQ3, LIG1, MOSPD2, UROS, POLR1D, SH3RF1, ATP1B1, GYPC, PTPRF, GPR137B, CHKA, OCIAD2, PYCR1, CPN1, PRSS23, FAM174C, SNTB1, SLC26A11,
WFDC1, MME, CLCN7, RARRES1, CHRNA1, FOXM1, FHL2, PRADC1, TXNDC15, ASAH1, CSRP1, LOX, PHTF1, ITGB1, HPS4, COASY, PLAUR, CLIP3, CRELD2, RAPH1, ATP6V1B2, GLA, TTYH2, ADAMTS9, SLC2A3,
COL5A1, CUBN, TIMP3, DISP1, EMP1, DPYSL4, FAM86B1, SCG2, PHLDA2, PSG4, POU3F2, POM121C, GPNMB, EHBP1, FJX1, RIOK3, IRS2, MAP4K5, LRPPRC, MRPS2, TRIM44, GAS7, PSG8, IGFBP1, RLN1,
TSPAN10, CBX5, CCN2, LIMS2, P4HA1, SUN2, SH3BGRL3, QPRT, SPATA7, MPC1, PLOD3, HMGCS1, RPL29, KLHL7, ECI2, FLRT3, GEMIN6, TTF2, CCL28, TRPV2, SORT1, SSRP1, TDRD3, AMMECR1, SRGN,
KCNIP3, MMACHC, TAGLN2, SFXN4, SEMA3C, DPH2, RNLS, CST3, MLPH, HEY2, ACP5, NOAZFP, SLC6A17, OSBPL9, YPEL5, SIPA1L2, MAP3K11, SMTN, ACADVL, ZSWIM6, CDK19, IFITM2, TAF6L, SDCBP, PLCB1,
BNIP3, ARRDC4, HES6, SEC24A, BEND6, IFNGR1, TNFRSF12A, PON2, NTNG1, TUBB2B, NR4A2, VAT1, RNASE4, IL6, CYP1B1, HNRNPC, DDIT4, TANC2, SLC7A5, FCRLA, IL11, CDC25A, RRAS2, CKMT2, CXCL6,
NPPC, TOM1, NGF, GARRE1, VARS1, ZYX, PLPP1, EIF4EBP2, RDX, ELL2, MRPS15, SCIN, HEY1, PNKD, UFM1, SMN2, NTM, AFG3L2, RAB27A, FHOD3, TTLL7, PRKCD, PMEL, QSOX1, ENC1,
DEPDC7, EEF1A2, RTN4, HNRNPCL4, ABCB4, RAB3IL1, RLN2, PDLIM7, S100B, H2BC5, ALDOC, SLC44A1, EZR, RETSAT, COL13A1, TWIST1, GGCT, PDZRN3, TNC, KDELR3, MXD4, MERTK, BCL6, NARS2, SH3PXD2B,
SSU72, P4HA2, SLC16A3, PMEPA1, BIRC7, FAM81A, MYL6, GNG2, SLC38A2, EI24, TNFRSF19, ADGRG1, SVIL, NDUFS3, ACTG2, SENP7, ITGA3, DYRK4, SERPINB6, SIRPA, SLC25A25, GSTM1, OTUD1, GON7, ITGB8,
ASCC2, ATL1, STAMBPL1, SMN1, GMPR, RRAS, NT5E, SNAI2, APP, DACT3, BAIAP2L2, NBEA, TNFRSF1A, CDH11, ARSJ, ANAPC13, ARSK, TRIM63, IL11RA, PEPD, ARPC5, TMX4, ITGA6, ASRGL1, SLC24A5,
NCEH1, CHCHD6, FANCB, CXCL1, CADM4, IRS1, PSG3, DKK3, CDK2, PYGB, HCFC1R1, SLC18B1, MRPS7, TBC1D16, RBM7, KCNN4, TPM4, FZD9, CD83, PDE7B, ALDH1A3, NOP2, SERPINE2, ITPKB, MYLK,
ADAP1, MEX3B, CREB5, ATP6V0D1, AGAP3, SLC44A2, ADRB2, ANKRD37, FAM167A, WDR41, TTC3, NFE2L3, GPT2, PHACTR1, GAPDHS, NDUFAF4, SEMA6A, ARRDC3, GSTM5, DENND2D, NBL1, IDH1, FAM167B, MEGF10, PSG6,
FNIP2, KLF9, ZCCHC24, NEU1, CILK1, MICAL1, CDKN1A, ATP5MC1, MYOF, FEZ2, CDH2, ERBB3, FAM86B2, TFAP2C, PTTG1IP, USP53, RAB13, VPS8, LHFPL6, MIA, TNFSF12, DHRS3, LZTS1, SLC35F5, RRP12,
LAMA4, DHCR24, SYT11, DIPK1C, PERP, IL7R, LOXL3, RHBDF1, NME2P1, FSCN1, FAM107B, CENPM, RRAGD, CXCL5, IFITM3, ANGPTL7, GPR143, ATP6V1C1, S100A16, GULP1, LIMA1, DUSP5, APOE, PTGS2, METRNL,
DCBLD2, ARRB1, MITF, MAP3K7, GLMP, SLC5A4, WDR72, CTNNAL1, HMOX1, VAMP2, ENPP1, TFF3, RBM14-RBM4, GLIPR1, PEG10, PAPSS2, TSC22D2, YEATS2, BIRC2, KCMF1, RABAC1, CTDSPL, MAF, RAPGEF5, FAT1,
NEDD4L, GADD45B, IGSF11, MSANTD3, FTH1

Study: PMC5589904
